Organism: Homo sapiens
Source: ChEA3 tissue library, brain
Content: genes co-expressed with the factor in samples of this tissue

Co-expressed genes (300):
RAP2B, AC068831.17, UBQLN3, AC073465.1, RP11-12D5.5, UBE2V2P3, GNG5B, CEP97, RASSF9, TMEM87B, RP11-420C9.1, RLIMP2, KBTBD7, GTSF1, CAMK2D, RP3-428A13.1, LDHAL6CP, RAB17, NOL8, GADL1, MATN2, ERMAP, RPL30P5, TECRL, SLC5A1,
LILRB4, MCTP2, ANKRD10, LINC02898, SRSF6, LGSN, AKR1B15, EAF1, NUP155, CNOT9, C1orf56, PDE6A, AC018638.1, GAPDHP73, WTAP, FAM194C, HTN1, CERKL, RP11-490K7.4, PRDM14, ZNF624, CCNC, ZC2HC1C, XYLT2, RP11-460G11.2,
APOBEC3B, SNRPGP10, TASOR, XRRA1, VNN3P, KMT5B, MCOLN3, MYOM3, TMEM33, IL21R, SEC22B, ARHGAP15, OCLN, AP1S3, RP11-153M7.3, RAP2C, KCNE1, ADH4, CSNK1A1, CLEC4E, G6PC1, DELEC1, SLC43A3, TMEM236, EBP,
PARP15, MLKL, CTCFL, RP1-76C18.1, PHKB, SAA3P, AP000304.12, CLEC4C, NR2E1, EFCAB6, FKBP14, ZNF221, CABP4, NXNL2, WFDC11, SLC30A2, ZNF670-ZNF695, KLRB1, ZNF286A, GFI1B, KIF6, XKR5, REV3L, RDH16, AP002962.1,
CCR1, EFCAB3, RP11-69I13.1, MYPN, TMEM154, PLIN5, GATA6, ASB4, ADGRE2, PLP2, CRACR2A, CD40LG, TIGD1, RP11-749H20.3, RP11-535N6.2, IL2RA, TGM5, ANKLE1, SYNE3, POGLUT3, RP11-99A14.1, EEF1A1P5, RPS2P45, DUOX2, DDX5,
LINC00933, CDC42P3, PSMA2, ANKRD20A19P, LYL1, REC114, REXO1L1P, PLOD2, MX2, PTPN14, TNFAIP2, PTPN3, ITPRIPL2, CFAP69, ACSM2A, EFCAB5, NIBAN3, ZC3H11D, CTD-2554C21.2, GALR1, PTPN7, HTN3, CLK1, INIP, ELSPBP1,
RP11-455G16.1, SPATA6L, METTL21EP, H2BC16P, CCDC77, HNRNPH1, ETNK1, FXYD5, AGGF1P8, SH2D1A, RHOJ, RP11-12A20.7, SLFN12L, PRRG4, GGNBP1, SUCLG2P4, SAR1B, CRYBG1, CAPZA1, TPD52L1, TRIM26, RP11-386I23.1, KCNE4, ARHGAP1, FRRS1,
MTPAP, NFE2, TMPRSS4, GTF2IP7, PLAUR, RP11-526A4.1, ADGRD1, FPR3, RP5-1000K24.2, CTD-3035D6.1, SLC33A1, ARF6, KIR3DX1, PTPRVP, CIROZ, SLC22A11, SUMF2, LCLAT1, DCLRE1C, ALPK1, RP11-203I2.2, AGO1, ZNF627, APOL4, UGT2A1,
NCF1, GCSAML, PROCR, OCIAD2, AL137860.1, TNFRSF9, RPL31P33, TMEM263, RP11-268I9.1, RP11-33B1.1, EPPIN, KLF8, CD180, DNAJB13, AC008072.1, ADGRE5, RBM47, AL023806.1, TBL1XR1, DCUN1D4, ARL17B, RP11-286N22.8, CALM2P3, PTGIR, SPDYE21,
TMEM209, CASP10, CKS2, ATP6V0D2, RP11-572P18.1, CLEC7A, CATSPER1, ANXA4, WFDC12, IPO9, ADGB, SAR1A, RP11-65E22.2, HTRA4, ANXA1, ATP8B3, SEC14L6, TCIRG1, PPP1CB, DIPK2B, WIZP1, ZBTB48, SULT1C5P, EIF4E, PKD1L2,
SLC47A1, ITK, HCAR1, USHBP1, NIBAN1, CTC-281F24.3, SNW1, SRSF3, POU5F2, SIGLEC10, RP11-535M15.2, RP3-522D1.2, FGD2, MLPH, SPAG4, GLIPR1L2, EGF, APOL1, ACER1, GVINP2, UBTFL11, RP11-113K21.1, CD109, ERGIC2, SLC30A7,
VN1R12P, SRSF10, OLA1P3, CFAP107, SETP10, FHOD1, CCDC80, MDS2, AL365202.1, TCAF2, MLLT10, SHISAL2A, IAH1, CRISPLD2, FAM76A, POTEC, TFAP2C, MRPS21P3, CHRM5, RP11-848P1.9, NUP43, ZNF93, MGAT4EP, DMBX1, NDE1P2

Transcription factor: HLX (H2.0 like homeobox)
